Organism: Rattus norvegicus
Source: miEAA, miRWalk Pathways mature

microRNAs (7):
- rno-miR-24-3p
- rno-miR-384-5p
- rno-miR-132-3p
- rno-miR-144-3p
- rno-miR-212-3p
- rno-miR-335
- rno-miR-290

microRNA set: WP182 IL 4 signaling pathway
